Gene set: transcription, DNA-templated (GO:0006351)
Species: Saccharomyces cerevisiae
Database: YeastEnrichr library GO Biological Process 2018
Set type: genes annotated to a Gene Ontology biological process

Genes (66):
BUR2, GRS1, GTR1, HFI1, INO80, ISW1, KIN28, LEO1, MED4, NHP6B, NUT1, RAD2, RAD3, RAD6, RBA50, RPA135, RPA43, RPA49, RPB10, RPB11, RPB2, RPB3, RPB4, RPB5, RPB7,
RPB8, RPB9, RPC40, RPO21, RPO26, RPO41, RTF1, RTR1, SEN1, SGV1, SKN7, SOH1, SPT15, SPT3, SSL1, SSL2, STB5, SWT1, TAF1, TAF10, TAF11, TAF12, TAF13, TAF14, TAF3,
TAF4, TAF5, TAF6, TAF7, TAF8, TAF9, TEA1, TFA1, TFA2, TFC3, TFC4, TFC6, TFC7, TFC8, TOA1, TYE7
